Organism: Homo sapiens
Source: DSigDB
Evidence: ChEMBL activity

Targets (3):
- BRD2 (bromodomain containing 2)
- BRD3 (bromodomain containing 3)
- BRD4 (bromodomain containing 4)

Compound: L-655708
